CUEDC1 (Homo sapiens): relations recorded in MSigDB transcription factor motif sets

CUEDC1 has its expression controlled by CEBPA; CEBPB; ETS2; FOXF2; FOXO4; HNF1A; MYOD1; NF1; NR3C1; REL; RELA; SPI1; TCF3; ZEB1; ZIC1; ZIC3.